Organism: Rattus norvegicus
Source: Gene Ontology annotations
Aspect: biological process
Evidence codes: IMP mutant phenotype; ISO sequence orthology; ISS sequence or structural similarity

Genes annotated directly (10):
- Adora2a (adenosine A2a receptor): involved in, IMP PMID:12827647
- Bace1 (beta-secretase 1): involved in, IMP PMID:28281673
- Cntnap2 (contactin associated protein 2): involved in, IMP PMID:30126973
- Ctnna2 (catenin alpha 2): involved in, ISO
- Dbn1 (drebrin 1): involved in, IMP PMID:15140563
- Drd3 (dopamine receptor D3): involved in, ISO
- Drd4 (dopamine receptor D4): involved in, IMP PMID:9497025
- Nlgn3 (neuroligin 3): involved in, IMP PMID:28958035
- Nrxn1 (neurexin 1): involved in, ISS; ISO
- Pten (phosphatase and tensin homolog): involved in, ISO

Genes annotated directly: acts upstream of or within, ISO (10):
- Aph1b (aph-1 homolog B, gamma secretase subunit)
- Drd2 (dopamine receptor D2)
- Mdga1 (MAM domain containing glycosylphosphatidylinositol anchor 1)
- Grin1 (glutamate ionotropic receptor NMDA type subunit 1)
- Grid2 (glutamate ionotropic receptor delta type subunit 2)
- Slc6a3 (solute carrier family 6 member 3)
- Grin3a (glutamate ionotropic receptor NMDA type subunit 3A)
- Dvl1 (dishevelled segment polarity protein 1)
- Fabp7 (fatty acid binding protein 7)
- Chd8 (chromodomain helicase DNA binding protein 8)

Shown not to apply (3):
- Ucn (urocortin): involved in, ISO
- Drd2 : acts upstream of or within, ISO
- Drd1 (dopamine receptor D1): acts upstream of or within, ISO

GO term: prepulse inhibition
The process in which a startle magnitude is reduced when the startling stimulus is preceded by a low-intensity prepulse.
Identifier: GO:0060134
Synonyms: pre-pulse inhibition
Parent terms: is a negative regulation of response to external stimulus; part of startle response
